glyoxylate metabolic process
Caenorhabditis elegans, Gene Ontology annotations

The chemical reactions and pathways involving glyoxylate, the anion of glyoxylic acid, HOC-COOH.

Identifier: GO:0046487
Synonyms: glyoxylate metabolism
Parent terms: is a aldehyde metabolic process; is a monocarboxylic acid metabolic process
Child terms with annotated genes: glyoxylate cycle (1); glyoxylate catabolic process (2)
Aspect: biological process
Evidence codes: IBA biological aspect of ancestor

Genes annotated directly (1):
- C05D11.5 (Putative hydroxypyruvate isomerase): involved in, IBA

Further genes annotated to more specific terms (3):
icl-1, T09B4.8, agxt-1
